Gene list: OLR1+ Classical Monocyte CL0000860
Species: Homo sapiens
Database: Enrichr library Azimuth Cell Types 2021
Set type: marker genes of a cell type
Resource: https://azimuth.hubmapconsortium.org/

Genes (10):
- CCL20 (C-C motif chemokine ligand 20)
- COXFA4L3 (cytochrome c oxidase associated subunit FA4L3)
- CXCL2 (C-X-C motif chemokine ligand 2)
- CXCL3 (C-X-C motif chemokine ligand 3)
- CXCL8 (C-X-C motif chemokine ligand 8)
- EREG (epiregulin)
- G0S2 (G0/G1 switch 2)
- IL1B (interleukin 1 beta)
- SOD2 (superoxide dismutase 2)
- SRGN (serglycin)
